# cardiac conduction

Organism: Bos taurus
Source: Gene Ontology annotations
Aspect: biological process
Evidence codes: IBA biological aspect of ancestor; IEA electronic annotation; ISS sequence or structural similarity

Transfer of an organized electrical impulse across the heart to coordinate the contraction of cardiac muscles. The process begins with generation of an action potential (in the sinoatrial node (SA) in humans) and ends with a change in the rate, frequency, or extent of the contraction of the heart muscles.

Genes annotated directly (4):
- KCNQ1 (potassium voltage-gated channel subfamily Q member 1): involved in, IEA
- SCN2B (sodium voltage-gated channel beta subunit 2): involved in, IBA
- SCN4B (sodium voltage-gated channel beta subunit 4): involved in, IBA
- TMEM65 (transmembrane protein 65): involved in, ISS

Further genes annotated to more specific terms (23):
- ACE (angiotensin I converting enzyme)
- AKAP9 (A-kinase anchoring protein 9)
- ANK2 (ankyrin 2)
- CACNA2D1 (calcium voltage-gated channel auxiliary subunit alpha2delta 1)
- CTNNA3 (catenin alpha 3)
- CXADR (CXADR Ig-like cell adhesion molecule)
- DSC2 (desmocollin 2)
- DSP (desmoplakin)
- GJA5 (gap junction protein alpha 5)
- GJC1 (gap junction protein gamma 1)
- HCN4 (hyperpolarization activated cyclic nucleotide gated potassium channel 4)
- JUP (junction plakoglobin)
- KCNA5 (potassium voltage-gated channel subfamily A member 5)
- KCNJ2 (potassium inwardly rectifying channel subfamily J member 2)
- KCNJ5 (potassium inwardly rectifying channel subfamily J member 5)
- RYR2 (ryanodine receptor 2)
- SCN10A (sodium voltage-gated channel alpha subunit 10)
- SCN1B (sodium voltage-gated channel beta subunit 1)
- SCN3B (sodium voltage-gated channel beta subunit 3)
- SCN5A (sodium voltage-gated channel alpha subunit 5)
- SLC9A1 (solute carrier family 9 member A1)
- SRC (SRC proto-oncogene, non-receptor tyrosine kinase)
- TRPM4 (transient receptor potential cation channel subfamily M member 4)

Identifier: GO:0061337
Parent terms: is a regulation of heart contraction
Child terms with annotated genes: cell communication involved in cardiac conduction (19); regulation of heart rate by cardiac conduction (20); regulation of the force of heart contraction by cardiac conduction (1)
